expiratory
Homo sapiens, Harmonizome dataset GeneRIF Biological Term Annotations

Set type: biological term
Association: gene-biological term associations from literature-supported statements describing functions of genes
Measurement: association by literature curation

Genes (9):
CTSL EPHX1 GSTP1 HMOX1 SCGB1A1 SFTPD SOD3 TAFA2 TNF
